Organism: Homo sapiens
Source: DisGeNET, curated associations
Class: Congenital Abnormality

Associated genes (7):
- DLX5 (distal-less homeobox 5): score 0.53; ORPHANET; 1 papers
- DLX6 (distal-less homeobox 6): score 0.52; ORPHANET; 1 papers
- TP63 (tumor protein p63): score 0.50; ORPHANET; 1 papers
- SEM1 (SEM1 26S proteasome subunit): score 0.34; ORPHANET; 1 papers
- WNT10B (Wnt family member 10B): score 0.30; ORPHANET; 2 papers
- BTRC (beta-transducin repeat containing E3 ubiquitin protein ligase): score 0.30; ORPHANET; 2 papers
- EPS15L1 (epidermal growth factor receptor pathway substrate 15 like 1): score 0.30; ORPHANET; 1 papers

Disease: Ectrodactyly
UMLS: C0265554
